# vacuole fusion, non-autophagic

Organism: Candida parapsilosis CDC317
Source: Gene Ontology annotations
Aspect: biological process
Evidence codes: IEA electronic annotation

The fusion of two vacuole membranes to form a single vacuole.

Genes annotated directly (3):
- VPS1 (dynamin-like GTPase): acts upstream of or within, IEA
- YPT31 (Rab family GTPase): acts upstream of or within, IEA
- YPT72 (Rab family GTPase): acts upstream of or within, IEA

Identifier: GO:0042144
Synonyms: homotypic vacuole fusion; homotypic vacuole fusion (non-autophagic); homotypic vacuole fusion, non-autophagic; vacuole fusion (non-autophagic)
Parent terms: is a vacuole fusion
